hypercalcemia
Homo sapiens, Rat Genome Database disease ontology annotations

Abnormally high level of calcium in the blood.

Identifier: DOID:12678
Synonyms: hypercalcemia disease; hypercalcemias; Milk Alkali Syndrome
Parent terms: is a calcium metabolism disease; is a Water-Electrolyte Imbalance
Child terms with annotated genes: familial hypocalciuric hypercalcemia (8); SHORT syndrome (1); Infantile Hypercalcemia (5)
Evidence codes: EXP inferred from experiment; IAGP association of genotype and phenotype; ISO sequence orthology

Genes annotated directly (18):
- AFG3L2 (AFG3 like matrix AAA peptidase subunit 2): IAGP from ClinVar PMID:20725928
- BRAF (B-Raf proto-oncogene, serine/threonine kinase): IAGP from ClinVar PMID:25741868
- CALCA (calcitonin related polypeptide alpha): EXP from CTD PMID:1115441
- CALCR (calcitonin receptor): EXP from CTD PMID:18627265
- CASR (calcium sensing receptor): EXP from CTD PMID:9011580; IAGP from ClinVar PMID:15591042; IAGP from ClinVar PMID:19179454; 3 more
- CYP24A1 (cytochrome P450 family 24 subfamily A member 1): EXP from CTD PMID:22337913; IAGP from ClinVar PMID:25741868
- CYP27B1 (cytochrome P450 family 27 subfamily B member 1): EXP from CTD PMID:20427501
- GATM (glycine amidinotransferase): IAGP from ClinVar PMID:25741868
- IL6 (interleukin 6): EXP from CTD PMID:10638776
- KL (klotho): EXP from CTD PMID:17710231
- PTH (parathyroid hormone): EXP from CTD PMID:10638776; ISO PMID:23261531
- PTH1R (parathyroid hormone 1 receptor): ISO PMID:16036863
- PTHLH (parathyroid hormone like hormone): EXP from CTD PMID:10638776
- SLC34A1 (solute carrier family 34 member 1): EXP from CTD PMID:9560283; IAGP from ClinVar PMID:17576681; IAGP from ClinVar PMID:25741868
- TNF (tumor necrosis factor): EXP from CTD PMID:10638776
- TNFRSF11B (TNF receptor superfamily member 11b): EXP from CTD PMID:15845617
- TNFSF11 (TNF superfamily member 11): EXP from CTD PMID:15845617
- WDR19 (WD repeat domain 19): IAGP from ClinVar PMID:23683095

Further genes annotated to more specific terms (10):
- ALPL (alkaline phosphatase, biomineralization associated)
- AP2S1 (adaptor related protein complex 2 subunit sigma 1)
- GNA11 (G protein subunit alpha 11)
- GRHPR (glyoxylate and hydroxypyruvate reductase)
- HPRT1 (hypoxanthine phosphoribosyltransferase 1)
- OCRL (OCRL inositol polyphosphate-5-phosphatase)
- PIK3R1 (phosphoinositide-3-kinase regulatory subunit 1)
- PRPS1 (phosphoribosyl pyrophosphate synthetase 1)
- SLC34A3 (solute carrier family 34 member 3)
- ZNF766 (zinc finger protein 766)
